Organism: Mus musculus (genes given as human orthologs)
Source: Harmonizome dataset MPO Gene-Phenotype Associations
Set type: phenotype
Association: gene-phenotype associations from phenotyping studies of knockout mice
Measurement: association by various assays depending on phenotype

Genes (54):
ABL1, ADRM1, AFF1, ARID5B, ASXL1, ATM, CBL, CD247, CDK6, COL10A1, CRLF2, DIAPH1, ELK4, FOXN1, GNAI2, HAX1, HIVEP2, HLA-DQB1, HTRA2, IL15RA, IL2, IL2RG, IL6ST, IL7, LAG3,
LCK, LCP2, MCL1, MYB, NFKB1, NFKBIA, NOS2, NPY1R, PKNOX1, PNP, PPP3CB, PRKDC, PTCRA, PTPN2, RFX5, RHOH, RUNX1, SGPL1, SPNS2, STK4, TCF3, TCF7, THEMIS, TPP2, TWSG1,
VAV1, XRCC6, ZEB1, ZNF335

Gene list: abnormal single-positive t cell number
anomaly in the number of T cells bearing either CD4-positive or CD8-positive markers on their surface (Mammalian Phenotype Ontology, MP_0008081)
Link: http://www.informatics.jax.org/searches/Phat.cgi?id=MP:0008081
